# Mullerian agenesis

Organism: Homo sapiens
Source: Enrichr library Rare Diseases GeneRIF ARCHS4 Predictions
Set type: genes associated with a disease
Resource: https://www.ncbi.nlm.nih.gov/gene/about-generif

Genes (200):
ABC7-42418200C9.1, ADAM33, ADAMTS1, ADAMTS2, ADGRA2, ALG14, AMOTL1, ARHGEF17, ARMC9, ATP2B4, ATP8B1, B4GALT1, BCAR1, BCAR3, BMP1, CALD1, CAVIN1, CCBE1, CCDC9B, CD151, CD248, CDC42EP1, CDH11, CDK15, CDKL1,
CHST3, CHST5, CITED2, CKAP4, CLMP, CNOT12, COL12A1, COL16A1, COL1A1, COL5A1, COL5A2, COL6A1, COL6A2, COL6A3, COL8A1, COLEC12, CREB3L1, CRIM1, DCBLD1, DCUN1D3, DDR2, DENND2B, DSEL, DSP, EFEMP2,
EHD2, EMP2, EVC, EXT1, FAM114A1, FBLIM1, FBLN5, FBN1, FGF5, FKBP10, FKBP9, FN1, FRMD6, FSTL1, GAS6, GBP1P1, GNG12, GPC1, GPR35, GPX8, GREM1, HDLBP, HMGN1P14, HNRNPA1P54, HOXA11,
HOXA13, IRS1, ITGB1, ITPRIPL2, JCAD, KANK2, KIAA1217, KIRREL1, KLLN, LAMA2, LAMB1, LAMB2, LAYN, LIMA1, LMO7, LOX, LOXL1, LOXL2, LPIN3, LPP, MARVELD1, MARVELD2, MAVS, MKX, MMP2,
MRC2, MRGPRF, MTHFD2P1, MXRA5, MXRA7, MXRA8, MYL9, MYLK, MYO1B, MYO1C, MYOF, NAALADL2, NDST1, NFIC, NID2, NTN4, NXN, OSMR, OSR2, P3H1, PALLD, PARVA, PCDHB1, PCDHGB5, PCNX2,
PCOLCE, PDGFA, PDGFRB, PERP, PGBD4, PHLDA3, PITX1, PKD2, PLA2R1, PLCD3, PLXNA3, PPARA, PPIC, PRRX1, PSG5, PTK7, PTPN14, PTPN21, PTPRK, PXDN, RAB11FIP5, RBMS2, RECK, RHBDF1, RNF150,
RP11-354K4.1, RP11-38O23.4, RP11-93O17.2, RPS3AP46, SCARF2, SDC1, SERINC2, SERPINH1, SETD7, SH3BP4, SH3PXD2A, SHROOM3, SLC2A10, SLC60A2P1, SMTN, SNAI2, SNX33, SOCS5, SRGAP1, SSC5D, SSH1, SSTR1, STC2, SULT1A1, SYDE1,
TAGLN, TANC1, TBX3, TEAD1, TEAD3, TFAP2A, TGFB1I1, THBS1, THSD4, TIMP2, TNFRSF11B, TPM2, TRAM2, TRIM72, TRPM4, TWIST1, TWIST2, UACA, USP53, VASN, VEGFC, WNT5B, XYLT2, YAP1, ZNF414
